# U2-type spliceosomal complex

Organism: Saccharomyces cerevisiae S288C
Source: Gene Ontology annotations
Aspect: cellular component
Evidence codes: IBA biological aspect of ancestor; IDA direct assay; IEA electronic annotation; IPI physical interaction; ISA sequence alignment

Any spliceosomal complex that forms during the splicing of a messenger RNA primary transcript to excise an intron that has canonical consensus sequences near the 5' and 3' ends.

Genes annotated directly (17):
- HSH155 (U2 snRNP complex subunit HSH155): part of, IPI PMID:15565172
- CWC21 (U2-type spliceosomal complex subunit CWC21): part of, IDA PMID:11884590
- RSE1 (U2 snRNP complex subunit RSE1): part of, IPI PMID:15565172
- PRP22 (DEAH-box ATP-dependent RNA helicase PRP22): part of, IEA
- SAP155 (Sap155p): part of, ISA PMID:9585501
- CWC22 (U2-type spliceosomal complex subunit CWC22): part of, IDA PMID:11884590; IBA
- YSF3 (U2 snRNP complex subunit YSF3): part of, IPI PMID:15565172
- CWC27 (putative peptidylprolyl isomerase CWC27): part of, IDA PMID:11884590
- RDS3 (U2 snRNP complex subunit RDS3): part of, IPI PMID:15565172
- CWC23 (U2-type spliceosomal complex subunit CWC23): part of, IDA PMID:11884590
- CWC15 (U2-type spliceosomal complex subunit CWC15): part of, IDA PMID:11884590
- ISY1 (Isy1p): part of, IEA
- CWC24 (U2-type spliceosomal complex subunit CWC24): part of, IDA PMID:11884590; IBA
- CWC25 (U2-type spliceosomal complex subunit CWC25): part of, IDA PMID:11884590
- CUS1 (U2 snRNP complex subunit CUS1): part of, IPI PMID:15565172; IBA
- HSH49 (U2 snRNP complex subunit HSH49): part of, IPI PMID:15565172
- CUS2 (U2 snRNP complex subunit CUS2): part of, IBA

Further genes annotated to more specific terms (48):
YHC1, MSL1, MSL5, MUD1, NAM8, URN1, SNR19, SMX3, CBC2, PRP11, ECM2, PRP40, MUD2, PRP42, PRP19, SYF1, SMD1, LSM7, SNU56, PRP45, NTC20, LUC7, PRP21, SNU71, SME1,
CEF1, LEA1, PRP2, PRP18, CWC2, PRP39, SNU114, SNT309, STO1, SMD2, SMB1, YJU2, SYF2, SMD3, CLF1, SLU7, PRP16, SMX2, SNP1, PRP9, SPP382, NTR2, PRP5

Identifier: GO:0005684
Synonyms: major (U2-type) spliceosomal complex; major spliceosomal complex
Parent terms: is a spliceosomal complex
Child terms with annotated genes: commitment complex (23); U2-type prespliceosome (31); U2-type catalytic step 1 spliceosome (13); U2-type catalytic step 2 spliceosome (11); U2-type post-mRNA release spliceosomal complex (5); U2-type post-spliceosomal complex (3)
